Organism: Homo sapiens
Source: Harmonizome dataset GeneRIF Biological Term Annotations
Set type: biological term
Association: gene-biological term associations from literature-supported statements describing functions of genes
Measurement: association by literature curation

Genes (48):
A2M, ACO1, B2M, BMP2, BMP6, BMPR1A, BMPR2, CCL2, CEBPA, CP, CREB3L3, DDIT3, EPO, FURIN, GATA4, GDF15, GPER1, HAMP, HFE, HJV, IL10, IL6, IL6R, INHBB, IREB2,
JUN, LCN2, MTF1, NEO1, PCSK7, PIK3CG, SF3B1, SLC11A2, SLC40A1, SMAD4, SMAD7, SPINT2, STAT1, STAT3, STAT5A, TF, TFR2, TFRC, TMPRSS6, TNF, TNFRSF1A, TWSG1, VHL

Set: hepcidin
